Juvenile CLN6 disease
Homo sapiens, Orphanet rare diseases and associated genes

Identifier: ORPHA:700472
Parent terms: is a CLN6 disease

Associated genes (1):
- CLN6 (CLN6 transmembrane ER protein): disease-causing germline mutation(s), PMID:32412666 PMID:34733232 PMID:34684815
